microRNA set: cellular response to peptide (GO:1901653)
Species: Rattus norvegicus
Database: miEAA, GO Annotations indirect mature

microRNAs (9):
- rno-miR-133a-3p
- rno-miR-133b-3p
- rno-miR-135a-5p
- rno-miR-145-5p
- rno-miR-146a-5p
- rno-miR-146b-5p
- rno-miR-290
- rno-miR-31a-5p
- rno-miR-9a-5p
